Gene set: triglyceride metabolic process
Species: Homo sapiens
Database: Harmonizome dataset GO Biological Process Annotations 2015
Description: The chemical reactions and pathways involving triglyceride, any triester of glycerol. The three fatty acid residues may all be the same or differ in any permutation. Triglycerides are important components of plant oils, animal fats and animal plasma lipoproteins. (Gene Ontology, GO_0006641)
Link: http://amigo.geneontology.org/amigo/term/GO:0006641
Set type: biological process

Genes (85):
- ABHD5 (abhydrolase domain containing 5, lysophosphatidic acid acyltransferase)
- ACACA (acetyl-CoA carboxylase alpha)
- ACLY (ATP citrate lyase)
- ACSL1 (acyl-CoA synthetase long chain family member 1)
- ACSL4 (acyl-CoA synthetase long chain family member 4)
- ACSL5 (acyl-CoA synthetase long chain family member 5)
- ACSL6 (acyl-CoA synthetase long chain family member 6)
- AGPAT1 (1-acylglycerol-3-phosphate O-acyltransferase 1)
- AGPAT2 (1-acylglycerol-3-phosphate O-acyltransferase 2)
- AGPAT3 (1-acylglycerol-3-phosphate O-acyltransferase 3)
- AGPAT4 (1-acylglycerol-3-phosphate O-acyltransferase 4)
- AGPAT5 (1-acylglycerol-3-phosphate O-acyltransferase 5)
- APOA2 (apolipoprotein A2)
- APOA5 (apolipoprotein A5)
- APOB (apolipoprotein B)
- APOBR (apolipoprotein B receptor)
- APOC1 (apolipoprotein C1)
- APOC3 (apolipoprotein C3)
- APOE (apolipoprotein E)
- APOF (apolipoprotein F)
- APOH (apolipoprotein H)
- CAT (catalase)
- CAV1 (caveolin 1)
- CAV3 (caveolin 3)
- CETP (cholesteryl ester transfer protein)
- CPS1 (carbamoyl-phosphate synthase 1)
- CPT1A (carnitine palmitoyltransferase 1A)
- CYP2E1 (cytochrome P450 family 2 subfamily E member 1)
- DBI (diazepam binding inhibitor, acyl-CoA binding protein)
- DGAT1 (diacylglycerol O-acyltransferase 1)
- DGAT2 (diacylglycerol O-acyltransferase 2)
- ELOVL1 (ELOVL fatty acid elongase 1)
- ELOVL2 (ELOVL fatty acid elongase 2)
- ELOVL3 (ELOVL fatty acid elongase 3)
- ELOVL4 (ELOVL fatty acid elongase 4)
- ELOVL5 (ELOVL fatty acid elongase 5)
- ELOVL6 (ELOVL fatty acid elongase 6)
- ELOVL7 (ELOVL fatty acid elongase 7)
- FABP4 (fatty acid binding protein 4)
- FASN (fatty acid synthase)
- G6PC1 (glucose-6-phosphatase catalytic subunit 1)
- GK (glycerol kinase)
- GPAM (glycerol-3-phosphate acyltransferase, mitochondrial)
- GPAT2 (glycerol-3-phosphate acyltransferase 2, mitochondrial)
- GPAT3 (glycerol-3-phosphate acyltransferase 3)
- GPAT4 (glycerol-3-phosphate acyltransferase 4)
- GPD1 (glycerol-3-phosphate dehydrogenase 1)
- GPD1L (glycerol-3-phosphate dehydrogenase 1 like)
- GPX1 (glutathione peroxidase 1)
- HSD17B12 (hydroxysteroid 17-beta dehydrogenase 12)
- INSIG1 (insulin induced gene 1)
- INSIG2 (insulin induced gene 2)
- LCLAT1 (lysocardiolipin acyltransferase 1)
- LIPC (lipase C, hepatic type)
- LIPE (lipase E, hormone sensitive type)
- LIPF (lipase F, gastric type)
- LPCAT1 (lysophosphatidylcholine acyltransferase 1)
- LPCAT4 (lysophosphatidylcholine acyltransferase 4)
- LPIN1 (lipin 1)
- LPIN2 (lipin 2)
- LPIN3 (lipin 3)
- LPL (lipoprotein lipase)
- MGLL (monoglyceride lipase)
- MOGAT1 (monoacylglycerol O-acyltransferase 1)
- MOGAT2 (monoacylglycerol O-acyltransferase 2)
- MOGAT3 (monoacylglycerol O-acyltransferase 3)
- NKX2-3 (NK2 homeobox 3)
- PCSK9 (proprotein convertase subtilisin/kexin type 9)
- PLIN1 (perilipin 1)
- PNLIPRP2 (pancreatic lipase related protein 2 (gene/pseudogene))
- PNPLA2 (patatin like domain 2, triacylglycerol lipase)
- PNPLA3 (patatin like domain 3, 1-acylglycerol-3-phosphate O-acyltransferase)
- PPP1CA (protein phosphatase 1 catalytic subunit alpha)
- PPP1CB (protein phosphatase 1 catalytic subunit beta)
- PPP1CC (protein phosphatase 1 catalytic subunit gamma)
- PRKACA (protein kinase cAMP-activated catalytic subunit alpha)
- PRKACB (protein kinase cAMP-activated catalytic subunit beta)
- PRKACG (protein kinase cAMP-activated catalytic subunit gamma)
- PTPN11 (protein tyrosine phosphatase non-receptor type 11)
- SIRT1 (sirtuin 1)
- SLC22A4 (solute carrier family 22 member 4)
- SLC25A1 (solute carrier family 25 member 1)
- SLC27A5 (solute carrier family 27 member 5)
- TECR (trans-2,3-enoyl-CoA reductase)
- TNXB (tenascin XB)
